CNTFR-CLCF1 complex
Canis lupus familiaris, Gene Ontology annotations

A protein complex that is composed of two soluble ciliary neurotrophic factor receptor alpha subunits (product of the CNTFR gene) and two molecules of cardiotrophin-like cytokine factor 1 (product of the CLCF1 gene). The complex is secreted into the extracellular space.

Identifier: GO:0097059
Parent terms: is a extracellular protein-containing complex
Aspect: cellular component
Evidence codes: IBA biological aspect of ancestor; IEA electronic annotation

Genes annotated directly (3):
- A0A8I3PIW2: part of, IEA
- CLCF1 (cardiotrophin like cytokine factor 1): part of, IEA
- CNTFR (ciliary neurotrophic factor receptor): part of, IBA; IEA
